# protein-DNA covalent cross-linking repair

Organism: Mus musculus
Source: Gene Ontology annotations
Aspect: biological process
Evidence codes: IBA biological aspect of ancestor; IEA electronic annotation; IMP mutant phenotype; ISO sequence orthology; ISS sequence or structural similarity

The removal of covalent cross-link between DNA and a protein.

Genes annotated directly (9):
- Brip1 (BRCA1 interacting protein C-terminal helicase 1): involved in, ISS; IEA; ISO
- Fam111a (family with sequence similarity 111, member A): involved in, ISS; IBA; ISO
- Gcna (germ cell nuclear acidic protein): acts upstream of or within, IMP PMID:31839538 | involved in, IMP PMID:31839538
- Hmces (5-hydroxymethylcytosine (hmC) binding, ES cell specific): acts upstream of or within, ISO | involved in, IEA; ISS; IBA; ISO
- Sprtn (SprT-like N-terminal domain): involved in, IMP PMID:28199696; IMP PMID:41610251; IBA; IEA; 1 more
- Tex264 (testis expressed gene 264 ER-phagy receptor): involved in, ISS; IBA; IEA; ISO
- Traip (TRAF-interacting protein): involved in, ISS
- Vcp (valosin containing protein): involved in, ISS; IEA; ISO
- Vcpip1 (valosin containing protein (p97)/p47 complex interacting protein 1): involved in, ISS; IBA; ISO

Identifier: GO:0106300
Synonyms: resolution of protein-DNA covalent cross-linking
Parent terms: is a DNA repair
